GO term: nitric oxide biosynthetic process
Species: Rattus norvegicus
Database: Gene Ontology annotations
Description: The chemical reactions and pathways resulting in the formation of nitric oxide, nitrogen monoxide (NO), a colorless gas only slightly soluble in water.
Identifier: GO:0006809
Synonyms: nitric oxide anabolism; nitric oxide biosynthesis; nitric oxide formation; nitric oxide synthesis
Parent terms: is a biosynthetic process; is a nitric oxide metabolic process
Aspect: biological process
Evidence codes: IBA biological aspect of ancestor; IDA direct assay; IEA electronic annotation; IEP expression pattern; IMP mutant phenotype; ISO sequence orthology; ISS sequence or structural similarity; TAS traceable author statement

Genes annotated directly (10):
- Slc7a6 (solute carrier family 7 member 6): involved in, IMP PMID:26448619
- Cyp1b1 (cytochrome P450, family 1, subfamily b, polypeptide 1): involved in, ISS; ISO
- Nos1 (nitric oxide synthase 1): involved in, IDA PMID:1383204; IDA PMID:14966111; IEA; IBA; 1 more
- Por (cytochrome p450 oxidoreductase): involved in, IBA
- Mtarc1 (mitochondrial amidoxime reducing component 1): involved in, IEA; ISO
- Nos2 (nitric oxide synthase 2): involved in, IDA PMID:12826065; IDA PMID:16172396; TAS PMID:9851365; IEA; 2 more
- Rora (RAR-related orphan receptor A): acts upstream of or within, ISO
- Slc7a2 (solute carrier family 7 member 2): acts upstream of or within, ISO
- P2rx4 (purinergic receptor P2X 4): acts upstream of or within, ISO
- Nos3 (nitric oxide synthase 3): acts upstream of or within, ISO | involved in, IMP PMID:12388111; IEP PMID:16344378; IEA; IBA; 1 more

Genes annotated directly: involved in, ISO (4):
Cyb5b Cyb5r3 Mtarc2 Spr
